interleukin-10-mediated signaling pathway
Homo sapiens, Harmonizome dataset GO Biological Process Annotations 2025

Link: http://amigo.geneontology.org/amigo/term/GO:0140105
Set type: biological process
Association: gene-biological process associations from curated gene annotations
Measurement: association by literature curation

Genes (12):
- LILRB2 (leukocyte immunoglobulin like receptor B2)
- LILRA3 (leukocyte immunoglobulin like receptor A3)
- IL10RB (interleukin 10 receptor subunit beta)
- LILRA1 (leukocyte immunoglobulin like receptor A1)
- STAT3 (signal transducer and activator of transcription 3)
- IL10 (interleukin 10)
- JAK1 (Janus kinase 1)
- IL10RA (interleukin 10 receptor subunit alpha)
- TYK2 (tyrosine kinase 2)
- LILRB4 (leukocyte immunoglobulin like receptor B4)
- LILRA2 (leukocyte immunoglobulin like receptor A2)
- LILRB1 (leukocyte immunoglobulin like receptor B1)
